Disease: familial restrictive cardiomyopathy 3
Species: Rattus norvegicus
Database: Alliance of Genome Resources disease annotations
Description: A restrictive cardiomyopathy that has material basis in heterozygous mutation in the TNNT2 gene on chromosome 1q32.1.
Identifier: DOID:0111427
Synonyms: RCM3; restrictive cardiomyopathy 3
Parent terms: is a restrictive cardiomyopathy
Evidence codes: IEA electronic annotation

Associated genes (1):
- Tnnt2 (troponin T2, cardiac type): implicated via orthology, IEA based on TNNT2 (Hsa)
